Organism: Drosophila melanogaster
Source: Gene Ontology annotations
Aspect: biological process
Evidence codes: IMP mutant phenotype

Genes annotated directly (2):
- pum (pumilio): involved in, IMP PMID:31863588
- Tis11 (Tis11 zinc finger protein): involved in, IMP PMID:25342740

GO term: positive regulation of nuclear-transcribed mRNA catabolic process, deadenylation-dependent decay
Any process that activates or increases the frequency, rate or extent of nuclear-transcribed mRNA catabolic process, deadenylation-dependent decay.
Identifier: GO:1900153
Synonyms: positive regulation of deadenylation-dependent mRNA decay; positive regulation of mRNA breakdown, deadenylation-dependent decay; positive regulation of mRNA catabolic process, deadenylation-dependent; positive regulation of mRNA catabolic process, deadenylylation-dependent; positive regulation of mRNA catabolism, deadenylation-dependent; positive regulation of mRNA catabolism, deadenylylation-dependent
Parent terms: is a positive regulation of mRNA catabolic process; is a regulation of nuclear-transcribed mRNA catabolic process, deadenylation-dependent decay
Regulates: positively regulates nuclear-transcribed mRNA catabolic process, deadenylation-dependent decay
